microRNA set: kinesin complex (GO:0005871)
Species: Homo sapiens
Database: miEAA, GO Annotations indirect mature

microRNAs (706):
hsa-let-7a-5p, hsa-let-7b-5p, hsa-let-7c-5p, hsa-let-7d-5p, hsa-let-7e-5p, hsa-let-7f-2-3p, hsa-let-7f-5p, hsa-let-7g-5p, hsa-let-7i-5p, hsa-miR-1-3p, hsa-miR-100-5p, hsa-miR-101-3p, hsa-miR-103a-3p, hsa-miR-106a-5p, hsa-miR-106b-5p, hsa-miR-107, hsa-miR-10a-5p, hsa-miR-10b-5p, hsa-miR-1185-1-3p, hsa-miR-1185-2-3p, hsa-miR-1193, hsa-miR-1203, hsa-miR-122-5p, hsa-miR-1224-3p, hsa-miR-1225-3p,
hsa-miR-1226-5p, hsa-miR-1228-3p, hsa-miR-122b-3p, hsa-miR-1231, hsa-miR-1233-3p, hsa-miR-1233-5p, hsa-miR-1236-3p, hsa-miR-124-3p, hsa-miR-1245b-3p, hsa-miR-1247-5p, hsa-miR-1251-5p, hsa-miR-1257, hsa-miR-125a-3p, hsa-miR-125a-5p, hsa-miR-125b-5p, hsa-miR-126-5p, hsa-miR-1260a, hsa-miR-1260b, hsa-miR-1265, hsa-miR-1271-3p, hsa-miR-1273h-5p, hsa-miR-1277-5p, hsa-miR-128-3p, hsa-miR-1281, hsa-miR-1284,
hsa-miR-1288-5p, hsa-miR-129-5p, hsa-miR-1292-3p, hsa-miR-1292-5p, hsa-miR-1294, hsa-miR-1296-5p, hsa-miR-1297, hsa-miR-1301-3p, hsa-miR-1303, hsa-miR-1304-5p, hsa-miR-130a-3p, hsa-miR-130b-3p, hsa-miR-1321, hsa-miR-1343-3p, hsa-miR-1343-5p, hsa-miR-135a-3p, hsa-miR-135a-5p, hsa-miR-135b-5p, hsa-miR-140-3p, hsa-miR-142-3p, hsa-miR-142-5p, hsa-miR-145-5p, hsa-miR-1468-3p, hsa-miR-146a-5p, hsa-miR-146b-3p,
hsa-miR-147a, hsa-miR-148a-3p, hsa-miR-148b-3p, hsa-miR-148b-5p, hsa-miR-149-3p, hsa-miR-149-5p, hsa-miR-150-5p, hsa-miR-151a-3p, hsa-miR-152-3p, hsa-miR-1538, hsa-miR-155-5p, hsa-miR-15a-5p, hsa-miR-15b-5p, hsa-miR-16-5p, hsa-miR-17-5p, hsa-miR-181a-5p, hsa-miR-181b-5p, hsa-miR-181c-5p, hsa-miR-181d-5p, hsa-miR-1827, hsa-miR-183-3p, hsa-miR-183-5p, hsa-miR-184, hsa-miR-185-5p, hsa-miR-186-3p,
hsa-miR-186-5p, hsa-miR-188-3p, hsa-miR-188-5p, hsa-miR-1910-3p, hsa-miR-1910-5p, hsa-miR-1914-3p, hsa-miR-1915-3p, hsa-miR-192-3p, hsa-miR-192-5p, hsa-miR-193b-3p, hsa-miR-195-5p, hsa-miR-196a-5p, hsa-miR-196b-5p, hsa-miR-197-3p, hsa-miR-1976, hsa-miR-19a-3p, hsa-miR-19b-3p, hsa-miR-200b-3p, hsa-miR-200c-3p, hsa-miR-202-5p, hsa-miR-203a-3p, hsa-miR-203b-5p, hsa-miR-204-3p, hsa-miR-2053, hsa-miR-2054,
hsa-miR-208a-5p, hsa-miR-208b-5p, hsa-miR-20a-5p, hsa-miR-20b-5p, hsa-miR-21-3p, hsa-miR-2116-5p, hsa-miR-214-3p, hsa-miR-214-5p, hsa-miR-215-5p, hsa-miR-216b-3p, hsa-miR-218-5p, hsa-miR-22-5p, hsa-miR-221-3p, hsa-miR-222-3p, hsa-miR-2276-3p, hsa-miR-2392, hsa-miR-23a-3p, hsa-miR-24-3p, hsa-miR-2467-3p, hsa-miR-25-3p, hsa-miR-25-5p, hsa-miR-26a-5p, hsa-miR-26b-5p, hsa-miR-27b-3p, hsa-miR-27b-5p,
hsa-miR-2861, hsa-miR-2909, hsa-miR-296-3p, hsa-miR-29b-2-5p, hsa-miR-29b-3p, hsa-miR-301a-3p, hsa-miR-301b-3p, hsa-miR-302a-3p, hsa-miR-302b-3p, hsa-miR-302c-3p, hsa-miR-302d-3p, hsa-miR-302e, hsa-miR-30a-5p, hsa-miR-30b-3p, hsa-miR-30b-5p, hsa-miR-30c-1-3p, hsa-miR-30c-2-3p, hsa-miR-30c-5p, hsa-miR-30d-5p, hsa-miR-30e-5p, hsa-miR-3116, hsa-miR-3120-5p, hsa-miR-3121-3p, hsa-miR-3122, hsa-miR-3133,
hsa-miR-3134, hsa-miR-3136-3p, hsa-miR-3147, hsa-miR-3150b-3p, hsa-miR-3154, hsa-miR-3156-3p, hsa-miR-3162-5p, hsa-miR-3163, hsa-miR-3165, hsa-miR-3168, hsa-miR-3173-5p, hsa-miR-3177-5p, hsa-miR-3184-5p, hsa-miR-3187-3p, hsa-miR-3190-5p, hsa-miR-3196, hsa-miR-3197, hsa-miR-32-3p, hsa-miR-32-5p, hsa-miR-323b-3p, hsa-miR-324-5p, hsa-miR-329-3p, hsa-miR-330-5p, hsa-miR-331-3p, hsa-miR-335-5p,
hsa-miR-337-3p, hsa-miR-338-3p, hsa-miR-339-5p, hsa-miR-340-5p, hsa-miR-342-3p, hsa-miR-342-5p, hsa-miR-345-3p, hsa-miR-34a-5p, hsa-miR-3605-5p, hsa-miR-3606-3p, hsa-miR-3606-5p, hsa-miR-3609, hsa-miR-3612, hsa-miR-3613-3p, hsa-miR-3617-5p, hsa-miR-362-3p, hsa-miR-363-3p, hsa-miR-3650, hsa-miR-3663-5p, hsa-miR-3666, hsa-miR-3667-3p, hsa-miR-367-3p, hsa-miR-3670, hsa-miR-3675-3p, hsa-miR-3682-3p,
hsa-miR-3689a-3p, hsa-miR-3689b-3p, hsa-miR-3689c, hsa-miR-3689d, hsa-miR-371a-5p, hsa-miR-371b-5p, hsa-miR-372-3p, hsa-miR-372-5p, hsa-miR-373-3p, hsa-miR-373-5p, hsa-miR-374c-5p, hsa-miR-376a-3p, hsa-miR-377-5p, hsa-miR-378a-3p, hsa-miR-378a-5p, hsa-miR-382-5p, hsa-miR-3913-5p, hsa-miR-3914, hsa-miR-3915, hsa-miR-3922-5p, hsa-miR-3926, hsa-miR-3927-5p, hsa-miR-3928-3p, hsa-miR-3929, hsa-miR-3934-5p,
hsa-miR-3936, hsa-miR-3941, hsa-miR-3943, hsa-miR-3945, hsa-miR-410-3p, hsa-miR-412-3p, hsa-miR-423-3p, hsa-miR-423-5p, hsa-miR-424-5p, hsa-miR-4252, hsa-miR-4253, hsa-miR-4255, hsa-miR-4256, hsa-miR-4257, hsa-miR-4262, hsa-miR-4264, hsa-miR-4270, hsa-miR-4271, hsa-miR-4276, hsa-miR-4279, hsa-miR-4282, hsa-miR-4284, hsa-miR-429, hsa-miR-4292, hsa-miR-4294,
hsa-miR-4295, hsa-miR-4303, hsa-miR-4306, hsa-miR-431-5p, hsa-miR-4310, hsa-miR-4313, hsa-miR-4316, hsa-miR-432-5p, hsa-miR-4325, hsa-miR-4328, hsa-miR-4330, hsa-miR-4422, hsa-miR-4424, hsa-miR-4425, hsa-miR-4432, hsa-miR-4433b-3p, hsa-miR-4435, hsa-miR-4441, hsa-miR-4443, hsa-miR-4446-5p, hsa-miR-4455, hsa-miR-4458, hsa-miR-4464, hsa-miR-4465, hsa-miR-4466,
hsa-miR-4468, hsa-miR-4471, hsa-miR-4478, hsa-miR-4482-3p, hsa-miR-4484, hsa-miR-4485-5p, hsa-miR-4486, hsa-miR-4487, hsa-miR-4495, hsa-miR-4496, hsa-miR-4500, hsa-miR-4505, hsa-miR-4509, hsa-miR-450a-1-3p, hsa-miR-450b-3p, hsa-miR-4512, hsa-miR-451b, hsa-miR-4523, hsa-miR-4524a-3p, hsa-miR-4524a-5p, hsa-miR-4524b-5p, hsa-miR-4530, hsa-miR-4537, hsa-miR-454-3p, hsa-miR-455-3p,
hsa-miR-4633-3p, hsa-miR-4635, hsa-miR-4640-5p, hsa-miR-4644, hsa-miR-4645-3p, hsa-miR-4646-5p, hsa-miR-4649-3p, hsa-miR-4649-5p, hsa-miR-466, hsa-miR-4660, hsa-miR-4667-5p, hsa-miR-4672, hsa-miR-4676-5p, hsa-miR-4677-5p, hsa-miR-4682, hsa-miR-4690-5p, hsa-miR-4694-3p, hsa-miR-4695-5p, hsa-miR-4696, hsa-miR-4700-5p, hsa-miR-4701-5p, hsa-miR-4716-3p, hsa-miR-4716-5p, hsa-miR-4722-3p, hsa-miR-4722-5p,
hsa-miR-4723-5p, hsa-miR-4724-3p, hsa-miR-4725-3p, hsa-miR-4726-3p, hsa-miR-4726-5p, hsa-miR-4728-5p, hsa-miR-4731-5p, hsa-miR-4733-5p, hsa-miR-4739, hsa-miR-4744, hsa-miR-4745-3p, hsa-miR-4746-3p, hsa-miR-4747-5p, hsa-miR-4748, hsa-miR-4750-3p, hsa-miR-4755-3p, hsa-miR-4756-5p, hsa-miR-4762-3p, hsa-miR-4764-5p, hsa-miR-4768-3p, hsa-miR-4772-5p, hsa-miR-4775, hsa-miR-4776-3p, hsa-miR-4777-3p, hsa-miR-4779,
hsa-miR-4780, hsa-miR-4781-3p, hsa-miR-4784, hsa-miR-4786-5p, hsa-miR-4789-3p, hsa-miR-4793-3p, hsa-miR-4794, hsa-miR-4795-3p, hsa-miR-4796-3p, hsa-miR-4799-5p, hsa-miR-484, hsa-miR-485-5p, hsa-miR-493-3p, hsa-miR-494-3p, hsa-miR-496, hsa-miR-497-5p, hsa-miR-5002-3p, hsa-miR-5006-5p, hsa-miR-5008-5p, hsa-miR-500a-5p, hsa-miR-503-5p, hsa-miR-504-3p, hsa-miR-5047, hsa-miR-505-5p, hsa-miR-508-5p,
hsa-miR-5089-5p, hsa-miR-5100, hsa-miR-511-3p, hsa-miR-511-5p, hsa-miR-512-3p, hsa-miR-513a-3p, hsa-miR-513c-3p, hsa-miR-516a-3p, hsa-miR-516b-3p, hsa-miR-517-5p, hsa-miR-5189-3p, hsa-miR-5194, hsa-miR-5196-5p, hsa-miR-5197-3p, hsa-miR-519a-3p, hsa-miR-519b-3p, hsa-miR-519c-3p, hsa-miR-519d-3p, hsa-miR-520a-3p, hsa-miR-520b-3p, hsa-miR-520c-3p, hsa-miR-520d-3p, hsa-miR-520e-3p, hsa-miR-520f-5p, hsa-miR-520g-3p,
hsa-miR-520h, hsa-miR-526b-3p, hsa-miR-526b-5p, hsa-miR-532-3p, hsa-miR-539-5p, hsa-miR-545-5p, hsa-miR-548a-5p, hsa-miR-548aa, hsa-miR-548ab, hsa-miR-548ac, hsa-miR-548ad-5p, hsa-miR-548ae-3p, hsa-miR-548ae-5p, hsa-miR-548ah-3p, hsa-miR-548ah-5p, hsa-miR-548aj-3p, hsa-miR-548aj-5p, hsa-miR-548ak, hsa-miR-548am-3p, hsa-miR-548am-5p, hsa-miR-548ap-3p, hsa-miR-548ap-5p, hsa-miR-548aq-3p, hsa-miR-548aq-5p, hsa-miR-548ar-5p,
hsa-miR-548as-3p, hsa-miR-548as-5p, hsa-miR-548at-3p, hsa-miR-548au-5p, hsa-miR-548av-3p, hsa-miR-548av-5p, hsa-miR-548aw, hsa-miR-548ay-3p, hsa-miR-548ay-5p, hsa-miR-548b-5p, hsa-miR-548bb-3p, hsa-miR-548bb-5p, hsa-miR-548c-5p, hsa-miR-548d-3p, hsa-miR-548d-5p, hsa-miR-548f-5p, hsa-miR-548g-3p, hsa-miR-548g-5p, hsa-miR-548h-3p, hsa-miR-548h-5p, hsa-miR-548i, hsa-miR-548j-3p, hsa-miR-548j-5p, hsa-miR-548k, hsa-miR-548l,
hsa-miR-548n, hsa-miR-548o-5p, hsa-miR-548s, hsa-miR-548t-3p, hsa-miR-548u, hsa-miR-548w, hsa-miR-548x-3p, hsa-miR-548x-5p, hsa-miR-548y, hsa-miR-548z, hsa-miR-550a-3-5p, hsa-miR-550a-5p, hsa-miR-550b-2-5p, hsa-miR-552-3p, hsa-miR-5584-3p, hsa-miR-5589-5p, hsa-miR-559, hsa-miR-5590-3p, hsa-miR-562, hsa-miR-567, hsa-miR-5680, hsa-miR-5683, hsa-miR-5684, hsa-miR-5687, hsa-miR-5693,
hsa-miR-5697, hsa-miR-5698, hsa-miR-574-5p, hsa-miR-575, hsa-miR-578, hsa-miR-5787, hsa-miR-581, hsa-miR-583, hsa-miR-588, hsa-miR-590-3p, hsa-miR-593-5p, hsa-miR-603, hsa-miR-6073, hsa-miR-6075, hsa-miR-6081, hsa-miR-6086, hsa-miR-6089, hsa-miR-610, hsa-miR-6124, hsa-miR-6131, hsa-miR-615-3p, hsa-miR-616-5p, hsa-miR-6165, hsa-miR-619-5p, hsa-miR-623,
hsa-miR-626, hsa-miR-633, hsa-miR-637, hsa-miR-640, hsa-miR-641, hsa-miR-646, hsa-miR-6499-3p, hsa-miR-6499-5p, hsa-miR-650, hsa-miR-6500-3p, hsa-miR-6500-5p, hsa-miR-6501-3p, hsa-miR-6504-3p, hsa-miR-6506-5p, hsa-miR-6507-5p, hsa-miR-6508-3p, hsa-miR-6510-5p, hsa-miR-6511a-5p, hsa-miR-6512-3p, hsa-miR-6513-3p, hsa-miR-6513-5p, hsa-miR-6514-3p, hsa-miR-6515-3p, hsa-miR-6515-5p, hsa-miR-6516-3p,
hsa-miR-6516-5p, hsa-miR-652-3p, hsa-miR-654-3p, hsa-miR-655-3p, hsa-miR-659-3p, hsa-miR-661, hsa-miR-663b, hsa-miR-664a-5p, hsa-miR-665, hsa-miR-671-5p, hsa-miR-6715a-3p, hsa-miR-6718-5p, hsa-miR-6720-5p, hsa-miR-6722-5p, hsa-miR-6727-3p, hsa-miR-6728-5p, hsa-miR-6729-5p, hsa-miR-6731-5p, hsa-miR-6734-5p, hsa-miR-6738-5p, hsa-miR-6742-3p, hsa-miR-6746-3p, hsa-miR-6747-3p, hsa-miR-675-5p, hsa-miR-6750-3p,
hsa-miR-6754-3p, hsa-miR-6754-5p, hsa-miR-6755-3p, hsa-miR-6760-5p, hsa-miR-6764-5p, hsa-miR-6765-5p, hsa-miR-6771-3p, hsa-miR-6778-3p, hsa-miR-6778-5p, hsa-miR-6779-5p, hsa-miR-6780a-5p, hsa-miR-6780b-3p, hsa-miR-6780b-5p, hsa-miR-6783-3p, hsa-miR-6783-5p, hsa-miR-6784-3p, hsa-miR-6785-5p, hsa-miR-6786-5p, hsa-miR-6788-3p, hsa-miR-6788-5p, hsa-miR-6790-3p, hsa-miR-6791-5p, hsa-miR-6794-5p, hsa-miR-6798-5p, hsa-miR-6799-3p,
hsa-miR-6799-5p, hsa-miR-6801-5p, hsa-miR-6804-5p, hsa-miR-6807-5p, hsa-miR-6808-5p, hsa-miR-6811-3p, hsa-miR-6814-5p, hsa-miR-6817-3p, hsa-miR-6818-5p, hsa-miR-6821-3p, hsa-miR-6821-5p, hsa-miR-6825-5p, hsa-miR-6827-5p, hsa-miR-6828-5p, hsa-miR-6834-5p, hsa-miR-6835-3p, hsa-miR-6837-3p, hsa-miR-6838-5p, hsa-miR-6840-3p, hsa-miR-6843-3p, hsa-miR-6847-3p, hsa-miR-6848-3p, hsa-miR-6849-3p, hsa-miR-6851-5p, hsa-miR-6852-5p,
hsa-miR-6854-5p, hsa-miR-6858-3p, hsa-miR-6862-3p, hsa-miR-6862-5p, hsa-miR-6865-3p, hsa-miR-6866-3p, hsa-miR-6867-5p, hsa-miR-6868-3p, hsa-miR-6869-5p, hsa-miR-6870-5p, hsa-miR-6871-3p, hsa-miR-6873-3p, hsa-miR-6874-3p, hsa-miR-6874-5p, hsa-miR-6876-3p, hsa-miR-6883-5p, hsa-miR-6884-5p, hsa-miR-6889-3p, hsa-miR-6893-5p, hsa-miR-6894-5p, hsa-miR-6895-5p, hsa-miR-7-5p, hsa-miR-7106-5p, hsa-miR-7108-5p, hsa-miR-7111-5p,
hsa-miR-7113-5p, hsa-miR-7151-3p, hsa-miR-7154-3p, hsa-miR-7155-3p, hsa-miR-7155-5p, hsa-miR-7156-3p, hsa-miR-7157-5p, hsa-miR-7159-3p, hsa-miR-7160-3p, hsa-miR-7160-5p, hsa-miR-7161-5p, hsa-miR-7162-3p, hsa-miR-7162-5p, hsa-miR-744-5p, hsa-miR-764, hsa-miR-765, hsa-miR-766-3p, hsa-miR-769-3p, hsa-miR-769-5p, hsa-miR-7703, hsa-miR-7705, hsa-miR-7845-5p, hsa-miR-7847-3p, hsa-miR-7852-3p, hsa-miR-7976,
hsa-miR-7977, hsa-miR-8054, hsa-miR-8055, hsa-miR-8059, hsa-miR-8062, hsa-miR-8066, hsa-miR-8077, hsa-miR-8085, hsa-miR-8089, hsa-miR-8485, hsa-miR-873-5p, hsa-miR-874-3p, hsa-miR-877-3p, hsa-miR-877-5p, hsa-miR-887-5p, hsa-miR-888-5p, hsa-miR-889-5p, hsa-miR-892a, hsa-miR-9-5p, hsa-miR-922, hsa-miR-92a-3p, hsa-miR-92b-3p, hsa-miR-92b-5p, hsa-miR-93-5p, hsa-miR-933,
hsa-miR-939-3p, hsa-miR-939-5p, hsa-miR-940, hsa-miR-96-3p, hsa-miR-98-5p, hsa-miR-99a-5p
